# mir-219

Organism: Rattus norvegicus
Source: miEAA, miRBase Family precursor

microRNAs (3):
- rno-mir-219a-1
- rno-mir-219a-2
- rno-mir-219b
